Esophagitis
Homo sapiens, Harmonizome dataset DISEASES Experimental Gene-Disease Association Evidence Scores 2025

Set type: disease
Association: gene-disease associations by integrating evidence from experimental studies
Measurement: genetic association by data aggregation from genome-wide association and other genetic association studies

Genes (34):
WDR36, TSLP, GALNT14, EHD3, CAPN14, EMSY, ANKRD27, NUDT19, RGS9BP, PDCD5, ATP2C2, COTL1, MEAK7, INSL6, CCNY, GJD4, JAK2, XKR6, SAPCD1, MSH5, ZBTB12, C2, VARS1, EHMT2, VWA7,
HSPA1B, HSPA1A, HSPA1L, SLC44A4, NEU1, LSM2, TRPM1, KLF13, CCDC71L
